Organism: Caenorhabditis elegans
Source: WormEnrichr library GO Biological Process AutoRIF
Set type: genes linked to the term through PubMed papers that mention both

Genes (74):
elt-2, gcn-2, dsc-4, mig-17, C07E3.9, gcy-8, zip-2, mig-18, lys-1, dpy-21, rict-1, pak-1, lys-2, daf-12, unc-15, daf-7, rbg-3, daf-2, hsp-16.2, pdhk-2, set-4, ace-2, cpt-1, daf-9, zyg-9,
daf-37, ser-6, unc-29, fem-2, sir-2.1, daf-28, ser-3, nhr-8, slcr-46.3, mec-4, dlk-1, rhgf-2, rga-2, rho-1, mev-1, aak-2, unc-38, lin-28, daf-16, cebp-2, gst-35, max-2, atfs-1, nhr-49, mul-1,
vit-5, ctl-3, dop-3, F46C5.9, clec-67, unc-50, let-502, lea-1, fmo-2, clec-4, ace-1, let-2, klf-3, age-1, aak-1, mel-11, nmy-2, ced-13, dve-1, ckr-1, lro-1, set-1, hsp-16.1, fbl-1

Gene list: regulation of growth rate (GO:0040009)
